GO term: positive regulation of fibrinolysis
Species: Rattus norvegicus
Database: Gene Ontology annotations
Description: Any process that activates, maintains or increases the frequency, rate or extent of fibrinolysis, an ongoing process that solubilizes fibrin, resulting in the removal of small blood clots.
Identifier: GO:0051919
Synonyms: up regulation of fibrinolysis; up-regulation of fibrinolysis; upregulation of fibrinolysis
Parent terms: is a negative regulation of blood coagulation; is a positive regulation of biological process; is a regulation of fibrinolysis
Regulates: positively regulates fibrinolysis
Aspect: biological process
Evidence codes: IBA biological aspect of ancestor; IEA electronic annotation; ISO sequence orthology

Genes annotated directly (4):
- F11 (coagulation factor XI): involved in, IBA; IEA; ISO
- F12 (coagulation factor XII): involved in, ISO
- Klkb1 (kallikrein B1): involved in, IBA; ISO
- Plg (plasminogen): involved in, ISO
